Organism: Mus musculus
Source: Enrichr library MGI Mammalian Phenotype 2017
Set type: genes associated with a phenotype

Genes (61):
Gbe1, Dll3, Cycs, Cnp, Ryr1, Egr2, Nr1h2, Galc, Pex10, Uchl1, Map1b, Cd86, Vegfa, Ifit2, Mpz, Col1a1, Atp7a, Ltbp3, Mtm1, Dbnl, Tenm4, Ppt1, GULOP, Fkbp8, Gpr161,
Btd, Ugt8a, Chrng, Aire, Grid2, Rora, Pmp22, Scyl1, Mcoln1, Cln8, Psap, Kcnj10, Tacc3, Hexb, Clcn1, Zic2, L1cam, Gaa, Ndrg1, Ggt1, Ighmbp2, Twsg1, Cdkn2a, Wnt3a, Pla2g6,
Noto, Lama2, Cacna2d2, Lbx1, Kif1a, Plp1, Sptbn4, Myh4, Mbp, Psen1, Suz12

Set: MP:0000755 hindlimb paralysis
